Set: Lung HOP-62 BTO:0004080 P001359
Species: Homo sapiens
Database: Enrichr library ProteomicsDB 2020
Set type: proteins with high abundance in a cell line or tissue by mass spectrometry
Resource: https://www.proteomicsdb.org/

Genes (379):
AAAS ABCD4 ABHD10 ACADVL ACP2 ACP6 ACTB ACTG1 ADAT1 AGPS AHDC1 AK2 ALG12 ANP32E ANTXR2 ANXA1 ANXA2 ANXA5 ARF1 ARFRP1 ARHGAP11A ARHGAP39 ARL2BP ARMC10 ARMC7
ASPH ATL3 ATP10D ATP5MF ATPAF2 BAK1 BAP1 BARD1 BCAT1 BCL9 BCOR BICD1 BPHL BPNT2 BRPF3 C12orf57 C1QBP C5orf15 CAB39L CACYBP CALR CALU CAMLG CAPNS1 CASZ1
CBFA2T2 CCDC126 CCDC134 CCDC47 CDC42 CDH13 CDH2 CFL1 CFL2 CHP1 CLDN1 CLGN CLIC1 CLPTM1 CMTM6 CMTM7 COMT COPZ1 COX11 CPA4 CPNE2 CSNK2A1 CSPP1 CTNNA2 CUTA
CYB5B CYB5R1 CYB5R3 CYP20A1 DDOST DDX39B DERL1 DESI2 DHRS7B DHRSX DMAC2L DNAJC16 DNLZ DOLPP1 DPM1 ECHS1 ECI2 EIF1 EIF5 EIF5A2 EMC3 ENG ENO1 ENOPH1 EPC1
EPN3 ERGIC2 ESYT1 ETFA EVI5 EXT2 F3 FAAP100 FAF2 FAH FAM3C FBXO11 FCER1G FKBP7 FLG2 FUNDC1 G6PC3 G6PD GAPDH GFM2 GINS4 GLRX2 GLS GLT8D1 GMFB
GNAI1 GNAI2 GNB1 GOLGA7 GOLT1B GOSR2 GOT1 GOT2 GTF2IRD1 HEXB HIGD2A HINT2 HMGCL HNRNPK HPCAL1 HSD17B10 HSD17B11 HSD17B12 HSDL1 HSP90AB2P HSPA13 HSPD1 HTD2 IFT20 ISCA2
ITGA3 ITGB1 ITGB8 ITPA KCTD15 KDELR1 KDELR2 KDM6A KPNB1 KRT1 KRT7 LACTB2 LAMP2 LAMTOR1 LARP6 LATS1 LMAN2L LMTK2 LRRC59 LSM1 LSM3 LSM5 LYST MANSC1 MARCHF5
MAST2 MCAM MCU MDH2 MEST METTL1 MFF MFN1 MOB1A MPDU1 MPV17 MPV17L2 MRC2 MRGBP MTCH1 MTMR10 NANP NARF NCEH1 NDEL1 NDFIP1 NEFM NEO1 NFU1 NIPSNAP1
NME2 NME6 NOMO2 NR2F2 NSDHL NT5DC3 NUBPL NUCB2 NUDT21 OAT OCIAD1 OCIAD2 OSTC OXNAD1 P4HB PAFAH1B2 PAM16 PCBP2 PDIA6 PDK2 PDSS1 PDSS2 PDZD11 PEDS1 PEF1
PFDN4 PGD PHB1 PHF12 PHF21A PLOD2 PLXNA1 PLXNA2 POFUT1 POFUT2 POLDIP2 POLI POLK PPIF PPP1CC PPP1R37 PRDX3 PRKACG PROCR PROX1 PRPSAP1 PSME3 PTBP1 PTGES2 PTGR1
PTPMT1 PTPRG PTRH2 PUF60 PXMP2 PXMP4 QSOX2 RAB10 RAB11B RAB12 RAB14 RAB22A RAB2A RAB31 RAB34 RAB3A RAB3B RAB5A RAB5C RAB7A RAP1B RCN2 REST RGL2 RPA3
RPN1 RPN2 RPP14 RPP30 RRAS RTN2 RTN4 RUFY2 S100A11 SCOC SDCBP SDF4 SDHAF2 SEC22A SEC22B SEC61A1 SEC61G SENP6 SEPTIN2 SFPQ SH3BP4 SIK2 SIL1 SIRT3 SLC16A3
SLC23A2 SLC25A10 SLC25A11 SLC25A29 SLC25A3 SLC25A32 SLC25A6 SLC2A6 SLC39A1 SLC41A3 SLC7A11 SLFN11 SNRPE SNX24 SPA17 SPC24 SPC25 SREBF2 SRPRB SRSF11 SRXN1 SSBP1 SSR1 SSR3 SSR4
STARD13 STX16 TBX3 TENM3 TFRC TGFB2 THEM4 TIMM17A TIMM17B TIMM22 TIMM50 TMCO1 TMED7 TMEM147 TMEM14C TMEM33 TMEM43 TMUB2 TNRC18 TNRC6C TOMM22 TOMM40 TOMM6 TPCN1 TPI1
TPRG1L TRERF1 TRMT61A TTC12 TTC21B TXN2 TXNDC5 TXNRD1 TYMS U2AF1 U2AF2 UBE2J2 UBE2L3 UQCR11 UQCRFS1 UQCRH USP33 USP40 VAMP7 VDAC1 VDAC3 VKORC1L1 WDR1 WDR70 YARS2
YIPF2 YWHAZ ZBTB2 ZFPL1
